Organism: Schizosaccharomyces pombe
Source: PomBase single-locus phenotype annotations

Genes whose perturbation gives this phenotype (2):
- hmt1 (vacuolar phytochelatin and glutathione S-conjugate ABC family transmembrane transporter Hmt1): hmt1delta (deletion, cell growth assay) PMID:19001374
- pcs2 (phytochelatin synthetase): pcs2delta (deletion, cell growth assay) PMID:10368185

Phenotype: normal growth on mercury
A phenotype in which vegetative cell population growth is normal (i.e. indistinguishable from wild type) in a medium containing mercury ions.
Identifier: FYPO:0003508
Synonyms: normal cell population growth in presence of mercury; normal cell population growth on mercury; normal cell population growth on mercury ion; normal growth on mercury ions; normal vegetative cell population growth on mercury
Parent terms: is a normal vegetative cell population growth
